Disease: Fanconi renotubular syndrome 2
Species: Danio rerio
Database: Alliance of Genome Resources disease annotations
Description: A Fanconi syndrome that has material basis in homozygous mutation in the SLC34A1 gene on chromosome 5q35.
Identifier: DOID:0080758
Synonyms: FRTS2
Parent terms: is a autosomal recessive disease; is a Fanconi syndrome
Evidence codes: IEA electronic annotation

Associated genes (2):
- slc34a1a (solute carrier family 34 member 1a): implicated via orthology, IEA based on SLC34A1 (Hsa)
- slc34a1b (solute carrier family 34 member 1b): implicated via orthology, IEA based on SLC34A1 (Hsa)
